# Colon neoplasms

Organism: Homo sapiens
Source: miEAA, MNDR precursor

microRNAs (94):
- hsa-mir-326
- hsa-mir-192
- hsa-mir-200a
- hsa-mir-10b
- hsa-mir-223
- hsa-mir-143
- hsa-mir-545
- hsa-mir-21
- hsa-mir-31
- hsa-mir-126
- hsa-mir-1180
- hsa-mir-629
- hsa-mir-33a
- hsa-mir-561
- hsa-mir-29a
- hsa-mir-627
- hsa-mir-145
- hsa-mir-34a
- hsa-mir-93
- hsa-mir-137
- hsa-mir-582
- hsa-mir-630
- hsa-mir-127
- hsa-mir-524
- hsa-mir-23b
- hsa-mir-1247
- hsa-mir-18b
- hsa-mir-125b-2
- hsa-mir-106a
- hsa-mir-30a
- hsa-mir-511
- hsa-mir-374a
- hsa-mir-335
- hsa-mir-1236
- hsa-mir-200b
- hsa-mir-589
- hsa-mir-552
- hsa-mir-20a
- hsa-mir-19b-1
- hsa-mir-449a
- hsa-mir-378a
- hsa-mir-200c
- hsa-mir-769
- hsa-mir-9-1
- hsa-mir-196b
- hsa-mir-133a-1
- hsa-mir-18a
- hsa-mir-498
- hsa-mir-1-1
- hsa-mir-205
- hsa-mir-16-1
- hsa-mir-619
- hsa-mir-106b
- hsa-mir-1287
- hsa-mir-128-1
- hsa-mir-17
- hsa-mir-218-1
- hsa-mir-16-2
- hsa-mir-135b
- hsa-mir-506
- hsa-mir-30c-2
- hsa-mir-9-2
- hsa-mir-302b
- hsa-mir-22
- hsa-mir-142
- hsa-mir-101-2
- hsa-mir-155
- hsa-mir-125a
- hsa-mir-9-3
- hsa-let-7c
- hsa-mir-301b
- hsa-mir-502
- hsa-mir-654
- hsa-mir-493
- hsa-mir-194-1
- hsa-mir-224
- hsa-mir-19a
- hsa-mir-365a
- hsa-mir-146a
- hsa-mir-611
- hsa-mir-140
- hsa-mir-330
- hsa-mir-424
- hsa-mir-101-1
- hsa-mir-29b-1
- hsa-mir-92a-1
- hsa-mir-215
- hsa-mir-152
- hsa-mir-1231
- hsa-mir-141
- hsa-mir-125b-1
- hsa-mir-32
- hsa-mir-15a
- hsa-mir-218-2
